bone trabecula formation (GO:0060346)
Mus musculus, miEAA, GO Annotations indirect mature

microRNAs (42):
mmu-let-7b-5p, mmu-let-7e-5p, mmu-miR-106a-5p, mmu-miR-126a-3p, mmu-miR-146a-5p, mmu-miR-150-5p, mmu-miR-155-5p, mmu-miR-15a-5p, mmu-miR-16-5p, mmu-miR-17-3p, mmu-miR-17-5p, mmu-miR-181a-5p, mmu-miR-195a-5p, mmu-miR-20a-5p, mmu-miR-20b-5p, mmu-miR-223-3p, mmu-miR-29a-3p, mmu-miR-29b-3p, mmu-miR-3076-5p, mmu-miR-30e-5p, mmu-miR-329-3p, mmu-miR-335-3p, mmu-miR-340-5p, mmu-miR-362-3p, mmu-miR-381-3p,
mmu-miR-466d-5p, mmu-miR-466f-3p, mmu-miR-466i-3p, mmu-miR-466i-5p, mmu-miR-466k, mmu-miR-466l-5p, mmu-miR-493-3p, mmu-miR-499-5p, mmu-miR-5101, mmu-miR-539-3p, mmu-miR-615-5p, mmu-miR-669b-5p, mmu-miR-684, mmu-miR-712-5p, mmu-miR-7b-5p, mmu-miR-9-5p, mmu-miR-93-5p
